Organism: Homo sapiens
Source: DisGeNET, all sources
Class: Disease or Syndrome

Score 0.3 or more (1):
POMC

Score 0.1 to 0.3 (160):
ABCG2, SLC2A9, GCKR, SLC17A1, SLC22A12, ABCA1, ACVR2A, ALDH2, ATP1A4, BDKRB2, CFTR, CYP2C8, CYP2E1, FGFR2, FRK, GTF3C2, H1-2, H1-6, HFE, HGF, HLF, HNF4G, IGF1R, IL1B, INHBC,
INSR, KCNQ1, MAP3K11, MPV17, MUC1, ORC4, SLC67A1-AS, OVOL1, PDE1C, PDZK1, PKD2, PPARD, PPM1G, PRKCA, MAPK6, PTPRD, PYGM, MAP4K2, RAB27B, RARB, RREB1, ATXN2, SLC22A1, SPP1, ABCC8,
HNF1A, VDR, H2AC6, H2AC4, H2BC4, H3C2, H4C3, H4C2, TPST1, ALDH1A2, SLC5A6, BAZ1B, ZMYM6, BCL7B, NRXN2, MRPL33, BABAM2, ABCG1, SNX17, WDR1, SH2B3, SLC17A4, ABCC9, SLC17A2, H2AC5P,
BAIAP2, TRIM38, KAT5, SCGN, POLR3C, SLC17A3, SLC22A7, CD160, NXPH4, GPN1, R3HDM2, MLXIP, SLC4A1AP, FSTL4, CUX2, IFT172, FBXO22, TBL2, RNF115, MACROD1, NRBP1, A1CF, MLXIPL, PRKAG2, SFMBT1,
CNTN5, SHLD2, RBFOX1, BCAS3, CARMIL1, SLC22A11, MEPE, TRIM54, ALX4, ZSCAN31, FNDC4, SLC13A3, TRIM46, WNT5B, INHBE, QRICH2, RNASEH2C, SPATA31H1, ZNF512, ZNF518B, AP5B1, UBE2Q2, NLRP3, CLNK, ZNF513,
NRG4, NIPAL1, FAM53A, LINC01010, NUDT17, KRTCAP3, SLC16A9, H2AC1, JAZF1, CNIH2, H2BC1, NALCN, HNF1A-AS1, LINC02537, RAF1P1, LHFPL3, KRT8P26, OR7E35P, CRIP3, FAM86MP, LINC01460, VHRT, ALG1L3P, ADPGK-AS1, H2BC2P,
MUC22, AADACL2-AS1, CT69, LINC01229, RFX3-DT, B4GALT1-AS1, PPM1K-DT, RELA-DT, NRXN2-AS1, H2BP5

Score below 0.1, mostly text-mined (45):
HPRT1, CRP, ALOX5, IL1A, CXCL8, MEFV, PPARG, TLR4, APOA1, C5, C5AR1, CASP1, CGA, HSPD1, IL1R1, IL6, IL18, LEP, LIF, MMP9, NFE2L2, P2RX1, P2RX3, P2RX4, P2RX5,
P2RX7, P2RY1, P2RY2, PTX3, SFRP2, SLC5A2, GLRA3, P2RX6, ADAMTS4, ADAMTS3, P2RX2, SIRT1, BRD4, HSPA14, NOD2, PPARGC1B, MIR146A, MIR302B, MIR769, P2RX5-TAX1BP3

Disease: Arthritis, Gouty
UMLS: C0003868
